Gene set: gilles
Species: Homo sapiens
Database: Harmonizome dataset GeneRIF Biological Term Annotations
Set type: biological term
Association: gene-biological term associations from literature-supported statements describing functions of genes
Measurement: association by literature curation

Genes (9):
HTR3B, DRD2, ROBO3, CNTNAP2, SGCE, HTR2C, ROBO4, HTR3A, SLITRK1
